Organism: Rattus norvegicus
Source: Rat Genome Database disease ontology annotations
Evidence codes: IDA direct assay; IEP expression pattern; IMP mutant phenotype; ISO sequence orthology

Genes annotated directly (57):
- Ada (adenosine deaminase): ISO PMID:20029210
- Adm (adrenomedullin): ISO from CTD PMID:9845272
- Agt (angiotensinogen): treatment, IDA PMID:24231511
- Angpt1 (angiopoietin 1): IEP PMID:12768384
- Angpt2 (angiopoietin 2): IEP PMID:12768384
- Bad (BCL2-associated agonist of cell death): treatment, IDA PMID:24378970
- Bcl2 (BCL2, apoptosis regulator): treatment, IDA PMID:24378970
- Bcl2l1 (Bcl2-like 1): treatment, IDA PMID:24378970
- Casp3 (caspase 3): treatment, IEP PMID:29339218
- Cat (catalase): IEP PMID:17895592; ISO from CTD PMID:1887894
- Cblif (cobalamin binding intrinsic factor): ISO PMID:26485402
- Cck (cholecystokinin): ISO from CTD PMID:10422768
- Cftr (CF transmembrane conductance regulator): treatment, IDA PMID:23596793
- Col18a1 (collagen type XVIII alpha 1 chain): IEP PMID:11353854
- Efemp1 (EGF-like fibulin extracellular matrix protein 1): ISO from ClinVar PMID:25741868
- Egf (epidermal growth factor): ISO from CTD PMID:9324159
- Epo (erythropoietin): ISO from CTD PMID:20723003
- F13a1 (coagulation factor XIII A1 chain): IEP PMID:11435721
- Fas (Fas cell surface death receptor): treatment, IEP PMID:29339218
- Faslg (Fas ligand): treatment, IEP PMID:29339218
- Fgf2 (fibroblast growth factor 2): treatment, ISO PMID:9127818
- Fos (Fos proto-oncogene, AP-1 transcription factor subunit): treatment, IEP PMID:37637418; IMP PMID:24496494
- Foxo4 (forkhead box O4): IEP PMID:22735908
- Ghrl (ghrelin and obestatin prepropeptide): ISO from CTD PMID:15177919
- Hrh3 (histamine receptor H3): IDA PMID:15680274
- Iapp (islet amyloid polypeptide): ISO from CTD PMID:9286623
- Idua (alpha-L-iduronidase): IEP PMID:3713687
- Il1b (interleukin 1 beta): ISO from CTD PMID:11376495
- Il23a (interleukin 23 subunit alpha): treatment, ISO PMID:23874957
- Il25 (interleukin 25): treatment, IEP PMID:26054198
- Lep (leptin): ISO from CTD PMID:10422768
- Mapk1 (mitogen activated protein kinase 1): IDA PMID:25518106
- Mapk3 (mitogen activated protein kinase 3): IDA PMID:25518106
- Mmp13 (matrix metallopeptidase 13): IEP PMID:15375341
- Mmp2 (matrix metallopeptidase 2): IEP PMID:15375341
- Mmp3 (matrix metallopeptidase 3): IEP PMID:15375341
- Mmp9 (matrix metallopeptidase 9): IEP PMID:17603938; ISO from CTD PMID:17603938
- Muc5ac (mucin 5AC, oligomeric mucus/gel-forming): IEP PMID:11956390 | treatment, IDA PMID:16240224
- Muc6 (mucin 6, oligomeric mucus/gel-forming): treatment, IDA PMID:16240224
- Nos2 (nitric oxide synthase 2): ISO from CTD PMID:12481160
- Nos3 (nitric oxide synthase 3): ISO from CTD PMID:19066340 | treatment, IEP PMID:29095895
- Nrg1 (neuregulin 1): ISO from CTD PMID:16357062
- Oxt (oxytocin/neurophysin I prepropeptide): IDA PMID:11764003
- Oxtr (oxytocin receptor): IMP PMID:11764003
- Psmc5 (proteasome 26S subunit, ATPase 5): ISO from ClinVar PMID:25741868
- Ptger1 (prostaglandin E receptor 1): treatment, IMP PMID:10807413; ISO PMID:10807413
- Ptgs1 (prostaglandin-endoperoxide synthase 1): ISO from CTD PMID:10594344
- Ptgs2 (prostaglandin-endoperoxide synthase 2): IMP PMID:17673547; ISO from CTD PMID:10594344; ISO PMID:17673547
- Sst (somatostatin): IEP PMID:17990461
- Stk11 (serine/threonine kinase 11): ISO from ClinVar PMID:19892943
- Tek (TEK receptor tyrosine kinase): IEP PMID:12768384
- Tff1 (trefoil factor 1): IEP PMID:11350545
- Timp1 (TIMP metallopeptidase inhibitor 1): IEP PMID:15375341
- Tnf (tumor necrosis factor): ISO from CTD PMID:15138204
- Trpv1 (transient receptor potential cation channel, subfamily V, member 1): treatment, IDA PMID:15125461
- Vegfa (vascular endothelial growth factor A): ISO from CTD PMID:11353854
- Vgf (VGF nerve growth factor inducible): ISO from CTD PMID:20805684

Disease: gastric ulcer
Ulceration of the GASTRIC MUCOSA due to contact with GASTRIC JUICE. It is often associated with HELICOBACTER PYLORI infection or consumption of nonsteroidal anti-inflammatory drugs (NSAIDS).
Identifier: DOID:10808
Synonyms: acute gastric ulcer with haemorrhage and perforation; acute gastric ulcer with hemorrhage and obstruction; acute gastric ulcer with hemorrhage and perforation; acute gastric ulcer with hemorrhage and perforation, with obstruction; acute gastric ulcer with hemorrhage and perforation, without mention of obstruction; acute gastric ulcer with hemorrhage AND with perforation but without obstruction
Parent terms: is a peptic ulcer disease
